Organism: Rattus norvegicus
Source: Gene Ontology annotations
Aspect: molecular function
Evidence codes: IEA electronic annotation; ISO sequence orthology

Genes annotated directly (1):
- Aldh18a1 (aldehyde dehydrogenase 18 family, member A1): enables, IEA; ISO

GO term: delta1-pyrroline-5-carboxylate synthetase (NADP+) activity
Catalysis of the reaction: ATP + H+ + L-glutamate + NADPH = ADP + L-glutamate 5-semialdehyde + NADP+ + phosphate.
Identifier: GO:0017084
Synonyms: D1-pyrroline-5-carboxylate synthetase activity
Parent terms: is a oxidoreductase activity, acting on the aldehyde or oxo group of donors, NAD or NADP as acceptor
